Organism: Homo sapiens
Source: Harmonizome dataset DISEASES Text-mining Gene-Disease Association Evidence Scores
Set type: disease
Association: gene-disease associations from automated text-mining of biomedical literature
Measurement: association by text-mining

Genes (9):
ACIN1 HSD11B2 CD99 KITLG KRT5 ENO2 PGR ERBB2 KRT8

Gene set: breast myoepithelial neoplasm
